Transcription factor: ZNF444 (zinc finger protein 444)
Species: Homo sapiens
Database: ChEA3 tissue library, lymphatic
Content: genes co-expressed with the factor in samples of this tissue

Co-expressed genes (300):
POLRMT, DUS1L, INO80E, CC2D1A, PEX6, PPP1R16A, CLUH, SHARPIN, PTOV1, SNRNP70, RUSF1, LONP1, C8orf82, MFSD12, SELENOO, ZFTRAF1, ZNF598, TRAP1, MEN1, MYPOP, ABCB8, VPS4A, ZNF579, MAP2K2, SCAF1,
FBXL6, IDUA, ZNF787, UBALD1, OLFM2, KIFC2, MAP3K10, AKAP8L, ENTR1, TMEM129, DLST, GLI4, ASPSCR1, ZNF513, ZNF219, REPIN1, INTS1, FIZ1, SYMPK, TMEM161A, D2HGDH, ATP13A1, PRKCSH, DRD4, EPN1,
HDAC10, PPP6R2, PIGQ, RNF208, ESRRA, ACBD4, IGSF8, CAMSAP3, RANBP10, ARSL, SLC67A1, KLC4, GAMT, ABCC2, SLC33A2, HGH1, ZNF512B, ASGR2, CTB-50L17.10, MST1, PRKACA, RFNG, PTGES2, TAFA5, TRIM8,
FBRSL1, KYAT1, DHX34, ASGR1, SLC17A9, DOK4, AGT, GRAMD4, AC009963.3, ABHD8, SREBF1, FAM174C, VPS9D1, U2AF2, CCDC61, GCKR, SLC25A42, MUC13, SGTA, CPS1, APOC4-APOC2, SH3BP5L, MPND, NAGLU, ECHDC2,
ENDOG, ZNF692, CYP2C18, APCS, QTRT1, NAPRT, SCRIB, ITIH4, POR, RP5-966M1.6, SLC25A15, BTBD2, RAB40C, SLC4A2, NGEF, FGA, MST1L, RAB11FIP3, SLC66A2, PAH, ZMYND15, GLTPD2, OXER1, PCK1, APOC1,
NCLN, VARS1, APOB, TIMM44, AC005077.14, CHRDL2, ARHGEF16, EMC10, ANGPTL3, VTN, ARMC6, A1CF, FGB, MRPL4, ZNF837, ANTKMT, RBP4, ZNF517, SAMD1, CPLX1, HNF1A, SH2B1, RNF126, RAB11B, LSM14B,
DDRGK1, MLXIPL, C2orf72, SCAMP4, HSF1, MRPL41, ZNF653, SLC6A13, MZF1, TLE5, MROH1, ECI1, HAGH, ETNPPL, TYSND1, TSC2, FNDC4, GC, REEP6, PRODH2, CLCN7, ITIH2, LCAT, ACADVL, FOXA3,
MED25, HGD, CAPN15, MATCAP1, SLCO1B1, GYS2, FAM20C, TAT, NELFB, MAPK8IP3, MOGS, F7, NSMF, SLC17A1, MTG2, ATAD3B, ASL, FGFR4, ERLN, HAO1, KAT2A, MCRIP2, APOE, DECR2, GPT2,
RP11-740C1.2, GIGYF1, PHRF1, HPX, AADAC, SLC25A22, ARG1, GNPTG, NAXD, TRIM15, MST1P2, BOP1, PELP1, MPZ, C8A, ADSS1, C8G, SLC2A4RG, DCDC2, PGLYRP2, SEPHS2, HMG20B, PILRB, VARS2, TGM3,
HABP2, CYP4F12, FAM167B, RAP2CP1, TRAPPC12, C4BPB, PROC, CTB-96E2.2, CPB2, TACO1, UCN, CYBA, FGL1, HKDC1, F2, PC, RIDA, KLKB1, ACMSD, DGAT1, CPLX2, SNAPC4, PCYT2, SERPINA4, MTA1,
FASTK, STPG3, ACY1, ABCG8, FOXA2, LRRC73, CACTIN, UNC5CL, FGG, SLC38A10, SALL1, COL27A1, CNOT3, MMP15, ATOH7, PPP2R3B, SDS, PABPN1, SPATA25, BAAT, TMEM259, ZFPM1, ATP5F1D, AMBP, FAM3A,
IPO13, PRR22, AC007325.4, DDX51, TRAPPC14, ASPG, LYPD1, ABCG5, HPN, LHPP, AS3MT, CHRD, ALDH1L1, PLOD3, ABCC6, SARDH, CHCHD10, TGFBR3L, PAK3, UBXN6, MARK4, IRF2BP1, THPO, CDHR2, ZNF777
